Organism: Homo sapiens
Source: SynGO

Annotated genes (1):
- WLS (Wnt ligand secretion mediator): PMID 19837038 (intacttissue, em, confocal, knockout, overexpression, antibody)

Synaptic term: trans-synaptic signalling via exosome
GO term: GO:0099157
